Organism: Homo sapiens
Source: ChEA3 tissue library, fibroblast
Content: genes co-expressed with the factor in samples of this tissue

Co-expressed genes (300):
KIDINS220, KIF5C, GPRIN3, BCL2L1, TTBK1, DUSP26, SNAP25, CSRNP3, CEP85L, IGF1, CRY2, GRM5, DUSP8, NRSN1, HLF, PCSK1N, NCAM2, KRTAP5-2, RUFY3, DCLK1, RIMBP2, SNAP91, SYP, CYFIP2, MAP3K10,
FOXK1, CNTN1, APC, SBF2, DLX1, TMOD2, PEG10, NBEA, PPM1L, CLASP2, MATR3, RRAGD, NCOA1, GRIA2, XPR1, HERC1, RARB, SCAMP5, SCRT1, FAT3, SRGAP3, MTCL3, STMN4, AC012078.2, CAMK4,
TRIM9, ABCD2, DLX2, PIK3R1, BIRC6, KIF1A, HSPA4L, BRINP2, SLC4A10, NSG2, SYT1, UBC, FBXL21P, DOCK3, ZC3H6, NRXN2, LMTK2, COL25A1, EFNA3, TET2, ADGRB3, R3HDM2P1, SLC23A2, LRP1B, SYNE1,
THSD7A, APBB1, DTX3, REV3L, RGPD5, FBXW7, SLC8A3, MGA, BRSK1, HS6ST3, RAPGEF4, ZNF91, INSYN1, BRINP1, ATRNL1, NCAM1, CPNE4, KRTAP5-1, PODXL2, CLCN4, ASTN1, LMTK3, ADGRB2, PSD, SECISBP2L,
RALGAPA1, DICER1, SUSD4, AEN, DUX4L8, CPE, PCDHAC1, PPARGC1A, NAP1L2, KIAA0513, FAM171A2, GTPBP1, BLTP1, CDK5R2, LIN7A, DLG2, ATP6V0E2, PITPNM1, DNM3, SEPTIN3, ZBTB37, SF3B1, UBR5, TRIL, SPG11,
SPTBN1, ITPR1, KBTBD11, MGAT4C, DDX24, ZNF776, EGF, CCNL2P1, RORA, ZNF274, BRINP3, FOXO6, IRF2BP1, OR7K1P, SLC7A14, RABEP1, ZDHHC11B, ZNF609, DST, CA11, ENHO, OLFM3, PCLO, RLF, RRM2B,
FRRS1L, PPFIA2, CDS2, ITM2A, AVL9, SLC22A17, ASH1L, FBXO21, SCD5, CPLX1, MYH15, PNOC, RP11-3L10.2, KIF1B, SIAH3, CCSER1, DHRS3, KMT2C, TXLNB, DYNC1I1, OR11M1P, SFPQ, SCN2A, RANBP2, ASCL5,
RAB3A, ATP6V0A1, ADGRL1, HR, KCNJ4, VAV3, PRSS12, MAP2, ZFR, DUX4L4, ANK2, KCNJ9, POU2AF3, PHF3, AKAP9, KDM5B, SCAF8, TULP4, HOXA9, LRRC4B, PPP2R2B, TBC1D8B, ROBO1, SPAG6, TMEM45A,
KALRN, KMT2A, RMND5A, ATP8A1, VPS41, GPC5, RNF157, SLAIN1, ATP2B3, PPM1D, MYCBP2, CNTN5, TMEM229B, BMF, ZNF385D, BRSK2, SBF1, FAM13C, RELL2, NBL1, CHST11, CPEB4, RGPD8, SYT11, HOXA10,
DOK6, AC009014.3, DGKB, PTPN4, GDF11, STAC2, CLTC, LNPEP, UVRAG, TMEM100, TUB, RLIM, VPS13D, BLOC1S6, PPP1R37, MIA3, ZNF844, ATP5F1B, WDFY3, ZFAT, ADCY1, NR1D1, IGFBP2, PLEKHH3, ATP6V1G2,
ROCK1P1, YTHDC1, MICU3, ZDBF2, CHD9, CACNA1I, ASPNAT, GOLGA2P7, COX6A1, EXOC4, ARHGAP20, NEXMIF, SCN1A, TNRC6B, PPP2R1A, PLCXD2, BBC3, RP3-403A15.5, SMIM10L2B, VPS13C, HECTD4, NGRN, BX004987.1, KPNA5, TSHZ2,
MIPOL1, HIVEP2, HAPSTR1, LNX1, ATF4, NRXN1, HEATR5B, GPR149, HNRNPC, MAPT, HAND2, CDR1, HLA-B, LSAMP, ZNF329, VSTM2L, GASK1B, GUCY1A2, CELF1, SUGP2, RRN3, DCLK2, STXBP6, TAFA2, KIFAP3

Transcription factor: MYT1L (myelin transcription factor 1 like)
